Compounds and their targets, Probes & Drugs
Organism: Homo sapiens

PD197484: RAS2 (biochemical pActivity 4.19); MYB (cellular pActivity 4.3)
PD139836: RBBP9 (covalent)
PD139837: RBBP9 (covalent)
PD139838: RBBP9 (covalent)
PD139839: RBBP9 (covalent)
PD139840: RBBP9 (covalent)
PD139841: RBBP9 (covalent)
PD139842: RBBP9 (covalent)
PD139843: RBBP9 (covalent)
PD139845: RBBP9 (covalent)
PD139847: RBBP9 (covalent)
PD139849: RBBP9 (covalent)
PD139852: RBBP9 (covalent)
PD139887: RBBP9 (covalent)
PD139885: RBBP9 (covalent; biochemical pActivity 5.04; cellular pActivity 5.04); PYK (biochemical pActivity 5.1); ALDH1A1 (biochemical pActivity 4.45)
PD139850: RBBP9 (covalent; biochemical pActivity 5.3)
ML114: RBBP9 (covalent; biochemical pActivity 6.19; cellular pActivity 6.19)
Ala(1-naph)-Pro-CN: RBBP9 (inhibitor; biochemical pActivity 6.06)
TINLAREBANT: RBP4 (antagonist; biochemical pActivity 8.22); TTR (biochemical pActivity 7.82)
A1-10436: RBP4 (biochemical pActivity 6.27)
US8586571, 12: RBP4 (biochemical pActivity 6.68)
PD128319: RBP4 (biochemical pActivity 6.76)
US9434727, 153: RBP4 (biochemical pActivity 6.83); TTR (biochemical pActivity 6.08)
A1-10438: RBP4 (biochemical pActivity 7.27)
PD128320: RBP4 (biochemical pActivity 7.4)
US8586571, 36: RBP4 (biochemical pActivity 7.44)
PD128099: RBP4 (biochemical pActivity 7.62); PPARG (biochemical pActivity 5.44)
US8586571, 6: RBP4 (biochemical pActivity 7.7)
US9434727, 40: RBP4 (biochemical pActivity 7.85); TTR (biochemical pActivity 7.07)
US9434727, 93: RBP4 (biochemical pActivity 8.1); TTR (biochemical pActivity 7.47)
US9434727, 63: RBP4 (biochemical pActivity 8.35); TTR (biochemical pActivity 7.8)
US8853215, 3: RBP4 (biochemical pActivity 8.42)
US9434727, 120: RBP4 (biochemical pActivity 8.46); TTR (biochemical pActivity 7.68)
A 1120: RBP4 (inhibitor; biochemical pActivity 7.85); CYP2C19 (biochemical pActivity 4.28); CYP2D6 (biochemical pActivity 4.0)
PD242667: RCE1 (biochemical pActivity 4.31)
PD120755: RCE1 (biochemical pActivity 4.63)
PD226313: RCE1 (biochemical pActivity 5.28); GFER (biochemical pActivity 5.43); STE24 (biochemical pActivity 5.75)
PD228428: RCE1 (biochemical pActivity 5.31)
PD233178: RCE1 (biochemical pActivity 5.41)
PD228766: RCE1 (biochemical pActivity 6.59); FTL (biochemical pActivity 4.9)
